# PMC8616761-41391 2021 364 MOESM9 ESM.xlsx-Geneset-docetaxel Dn

Organism: Homo sapiens
Source: Enrichr library Rummagene signatures
Set type: gene sets mined from supplementary tables of open-access papers
Resource: https://rummagene.com/

Labelled down (43):
- SMS (spermine synthase)
- RACK1 (receptor for activated C kinase 1)
- PPP1R14B (protein phosphatase 1 regulatory inhibitor subunit 14B)
- GPX1 (glutathione peroxidase 1)
- ALDH2 (aldehyde dehydrogenase 2 family member)
- AKT1 (AKT serine/threonine kinase 1)
- STK25 (serine/threonine kinase 25)
- GPX4 (glutathione peroxidase 4)
- DYNLL1 (dynein light chain LC8-type 1)
- MX2 (MX dynamin like GTPase 2)
- MX1 (MX dynamin like GTPase 1)
- ATP5F1E (ATP synthase F1 subunit epsilon)
- TXN (thioredoxin)
- RAN (RAN, member RAS oncogene family)
- PRDX1 (peroxiredoxin 1)
- CTNNB1 (catenin beta 1)
- TUBA4A (tubulin alpha 4a)
- TUFM (Tu translation elongation factor, mitochondrial)
- AP1M1 (adaptor related protein complex 1 subunit mu 1)
- TSPAN6 (tetraspanin 6)
- MYDGF (myeloid derived growth factor)
- LDHA (lactate dehydrogenase A)
- HSPA5 (heat shock protein family A (Hsp70) member 5)
- MRPS6 (mitochondrial ribosomal protein S6)
- PPP4C (protein phosphatase 4 catalytic subunit)
- RPN2 (ribophorin II)
- PDCD5 (programmed cell death 5)
- CCT3 (chaperonin containing TCP1 subunit 3)
- ATP5F1EP2 (ATP synthase F1 subunit epsilon pseudogene 2)
- MAD2L2 (mitotic arrest deficient 2 like 2)
- SLC25A3 (solute carrier family 25 member 3)
- TUBB1 (tubulin beta 1 class VI)
- ENO1 (enolase 1)
- FXR1 (FMR1 autosomal homolog 1)
- NDUFS3 (NADH:ubiquinone oxidoreductase core subunit S3)
- APRT (adenine phosphoribosyltransferase)
- GSPT1 (G1 to S phase transition 1)
- SQOR (sulfide quinone oxidoreductase)
- COX7C (cytochrome c oxidase subunit 7C)
- CALR (calreticulin)
- LMNA (lamin A/C)
- CFL1 (cofilin 1)
- S100A10 (S100 calcium binding protein A10)

Study: PMC8616761
